# cellular response to phorbol 13-acetate 12-myristate (GO:1904628)

Organism: Mus musculus
Source: miEAA, GO Annotations indirect mature

microRNAs (1):
mmu-miR-491-5p
